Organism: Homo sapiens
Source: miEAA, NPInter precursor

microRNAs (1):
hsa-mir-1260b

microRNA set: SETDB1
